Nicotinic acetylcholine receptor (nAChR)
Therapeutic Target Database, successful target

Synonyms: nAChR; Nicotinergic acetylcholine receptor
Class: Ion transport
Function: After binding acetylcholine, the AChRresponds by an extensive change in conformation that affects all subunits and leads to opening of an ion-conducting channel across the plasma membrane.

Drugs by highest clinical status
Approved: Pancuronium (antagonist); Atracurium (antagonist); Nicotine (antagonist); Cotinine (modulator); Mecamylamine (antagonist)
Phase 3: CYTISINE (antagonist)
Phase 2: BMS-954561 (modulator); ASM-024 (agonist); NIC-002; TRIDMAC (antagonist); A-85380 (agonist); Dexefaroxan (agonist)
Phase 1/2: GANTACURIUM CHLORIDE (modulator); ATG002 (agonist); ND-0801 (modulator)
Phase 1: RPI-78M (antagonist); RPI-MN (antagonist)
Discontinued in Preregistration: Inaperisone (modulator)
Discontinued in Phase 2: RJR-2403 (agonist); ORG-9273 (modulator); SIB-1553A (agonist); ABT-594 (agonist); ABT-418 (agonist)
Discontinued in Phase 1: ABT-202 (modulator); ANQ-9040 (modulator)
Terminated: SIB-1663 (agonist); SIB-1765F (agonist); NNC-90-0270 (agonist); DBO-83 (agonist); Dianicline+rimonabant (agonist)
Investigative: Epibatidine (agonist); PROTOSTEMODIOL (inhibitor); 8-aminoquinolines (antagonist)
